GO term: O6-methyl-dGTP hydrolase activity
Species: Homo sapiens
Database: Gene Ontology annotations
Description: Catalysis of the reaction O6-methyl-dGTP + H2O = O6-methyl-dGMP + diphosphate + H+.
Identifier: GO:0106433
Parent terms: is a hydrolase activity, acting on acid anhydrides, in phosphorus-containing anhydrides
Aspect: molecular function
Evidence codes: EXP inferred from experiment; IEA electronic annotation

Genes annotated directly (1):
- NUDT1 (nudix hydrolase 1): enables, EXP PMID:30304478; IEA
